Organism: Saccharomyces cerevisiae S288C
Source: Gene Ontology annotations
Aspect: biological process
Evidence codes: IDA direct assay; IEA electronic annotation; IMP mutant phenotype

Genes annotated directly (8):
- ARN1: involved in, IMP PMID:10802175
- ARN2: involved in, IDA PMID:10816729; IMP PMID:10816729
- FIT1 (Fit1p): involved in, IDA PMID:12196168
- FIT2 (Fit2p): involved in, IDA PMID:12196168; IEA
- FIT3 (Fit3p): involved in, IDA PMID:12196168
- FRE3 (ferric-chelate reductase): involved in, IMP PMID:9726978
- FRE4 (ferric-chelate reductase): involved in, IMP PMID:11120744
- SIT1: involved in, IMP PMID:9884238

GO term: siderophore transport
The directed movement of siderophores, low molecular weight Fe(III)-chelating substances, into, out of or within a cell, or between cells, by means of some agent such as a transporter or pore.
Identifier: GO:0015891
Synonyms: iron-siderophore transport; siderophore-iron transport
Parent terms: is a iron coordination entity transport
